Set: West Nile virus lineage 2 envelope protein E (gene: flavivirus polyprotein)
Species: Homo sapiens
Database: Enrichr library Virus-Host PPI P-HIPSTer 2020
Set type: human proteins that interact, or are predicted to interact, with a virus or viral protein
Resource: http://phipster.org/

Genes (67):
- SFN (stratifin)
- PLEC (plectin)
- APP (amyloid beta precursor protein)
- EZR (ezrin)
- IGSF8 (immunoglobulin superfamily member 8)
- TTN (titin)
- TRGV3 (T cell receptor gamma variable 3)
- CTLA4 (cytotoxic T-lymphocyte associated protein 4)
- TNFRSF1A (TNF receptor superfamily member 1A)
- BRCA1 (BRCA1 DNA repair associated)
- GPA33 (glycoprotein A33)
- MSN (moesin)
- THY1 (Thy-1 cell surface antigen)
- AIP (AHR interacting HSP90 co-chaperone)
- PSMD4 (proteasome 26S subunit ubiquitin receptor, non-ATPase 4)
- SMAD3 (SMAD family member 3)
- PSME2 (proteasome activator subunit 2)
- YWHAQ (tyrosine 3-monooxygenase/tryptophan 5-monooxygenase activation protein theta)
- TRIM28 (tripartite motif containing 28)
- SIRPA (signal regulatory protein alpha)
- RPL13 (ribosomal protein L13)
- CTNNB1 (catenin beta 1)
- CD4 (CD4 molecule)
- VARS1 (valyl-tRNA synthetase 1)
- YWHAB (tyrosine 3-monooxygenase/tryptophan 5-monooxygenase activation protein beta)
- ARHGEF4 (Rho guanine nucleotide exchange factor 4)
- HSPA8 (heat shock protein family A (Hsp70) member 8)
- HSP90AA1 (heat shock protein 90 alpha family class A member 1)
- ATM (ATM serine/threonine kinase)
- SIRPB2 (signal regulatory protein beta 2)
- LILRB1 (leukocyte immunoglobulin like receptor B1)
- YWHAE (tyrosine 3-monooxygenase/tryptophan 5-monooxygenase activation protein epsilon)
- DST (dystonin)
- STAT1 (signal transducer and activator of transcription 1)
- CD101 (CD101 molecule)
- YWHAG (tyrosine 3-monooxygenase/tryptophan 5-monooxygenase activation protein gamma)
- B2M (beta-2-microglobulin)
- ARF6 (ARF GTPase 6)
- GRB2 (growth factor receptor bound protein 2)
- PTK2 (protein tyrosine kinase 2)
- SRC (SRC proto-oncogene, non-receptor tyrosine kinase)
- ARL2 (ARF like GTPase 2)
- FKBPL (FKBP prolyl isomerase like)
- TLN1 (talin 1)
- PSME1 (proteasome activator subunit 1)
- STAT3 (signal transducer and activator of transcription 3)
- TP53 (tumor protein p53)
- Q6P2N6
- YWHAH (tyrosine 3-monooxygenase/tryptophan 5-monooxygenase activation protein eta)
- KIR3DS1 (killer cell immunoglobulin like receptor, three Ig domains and short cytoplasmic tail 1)
- HAPLN2 (hyaluronan and proteoglycan link protein 2)
- VPREB3 (V-set pre-B cell surrogate light chain 3)
- HSPA4 (heat shock protein family A (Hsp70) member 4)
- PSME3 (proteasome activator subunit 3)
- ESR1 (estrogen receptor 1)
- GRK2 (G protein-coupled receptor kinase 2)
- CD8A (CD8 subunit alpha)
- IGSF9 (immunoglobulin superfamily member 9)
- YWHAZ (tyrosine 3-monooxygenase/tryptophan 5-monooxygenase activation protein zeta)
- LILRB2 (leukocyte immunoglobulin like receptor B2)
- FN1 (fibronectin 1)
- ITGA4 (integrin subunit alpha 4)
- VCAM1 (vascular cell adhesion molecule 1)
- CD244 (CD244 molecule)
- PSMD1 (proteasome 26S subunit, non-ATPase 1)
- CD7 (CD7 molecule)
- HSP90AB1 (heat shock protein 90 alpha family class B member 1)
